Organism: Homo sapiens
Source: Harmonizome dataset GO Molecular Function Annotations
Set type: molecular function
Association: gene-molecular function associations from curated gene annotations
Measurement: association by literature curation

Genes (14):
- AHSA1 (activator of HSP90 ATPase activity 1)
- AHSA2P (activator of HSP90 ATPase homolog 2, pseudogene)
- ATP1B1 (ATPase Na+/K+ transporting subunit beta 1)
- ATP1B2 (ATPase Na+/K+ transporting subunit beta 2)
- ATP1B3 (ATPase Na+/K+ transporting subunit beta 3)
- DNAJB1 (DnaJ heat shock protein family (Hsp40) member B1)
- DNAJB6 (DnaJ heat shock protein family (Hsp40) member B6)
- DNAJC1 (DnaJ heat shock protein family (Hsp40) member C1)
- DNAJC10 (DnaJ heat shock protein family (Hsp40) member C10)
- DNAJC24 (DnaJ heat shock protein family (Hsp40) member C24)
- MYBPC3 (myosin binding protein C3)
- RAB3A (RAB3A, member RAS oncogene family)
- TOR1AIP1 (torsin 1A interacting protein 1)
- TOR1AIP2 (torsin 1A interacting protein 2)

Gene set: atpase activator activity
Functions to increase the rate of ATP hydrolysis. (Gene Ontology, GO_0001671)
Link: http://amigo.geneontology.org/amigo/term/GO:0001671
